regulation of mRNA export from nucleus
Rattus norvegicus, Gene Ontology annotations

Any process that modulates the frequency, rate or extent of the directed movement of mRNA from the nucleus to the cytoplasm.

Identifier: GO:0010793
Parent terms: is a regulation of RNA export from nucleus; is a regulation of ribonucleoprotein complex localization
Regulates: regulates mRNA export from nucleus
Aspect: biological process
Evidence codes: IEA electronic annotation; ISO sequence orthology; ISS sequence or structural similarity

Genes annotated directly (9):
- Setd2 (SET domain containing 2, histone lysine methyltransferase): involved in, IEA; ISO
- Akap8l (A-kinase anchoring protein 8 like): involved in, IEA; ISO
- Iws1 (interacts with SUPT6H, CTD assembly factor 1): involved in, ISS; ISO
- Thoc2 (THO complex subunit 2): acts upstream of or within, ISO
- Hhex (hematopoietically expressed homeobox): involved in, ISO
- Wnk1 (WNK lysine deficient protein kinase 1): involved in, ISS; ISO
- Thoc5 (THO complex subunit 5): acts upstream of or within, ISO
- Alkbh5 (alkB homolog 5, RNA demethylase): acts upstream of or within, ISS; ISO
- Nsun2 (NOP2/Sun RNA methyltransferase 2): involved in, IEA; ISO

Shown not to apply (1):
- Tpr (translocated promoter region, nuclear basket protein): involved in, ISO
